microRNA set: negative regulation of ATP biosynthetic process
Species: Homo sapiens
Database: miEAA, miRPathDB GO Biological process mature

microRNAs (2):
hsa-miR-128-3p, hsa-miR-615-3p
